FOXC1 (forkhead box C1)
Homo sapiens, ChEA3 tissue library, pancreas

Content: genes co-expressed with the factor in samples of this tissue

Co-expressed genes (300):
CEP152, CCDC78, SPDYE4, RPL7P14, GAK, POLR3GP1, CHTF18, RPSAP16, MSLNL, RP11-737O24.3, C9orf50, RP11-759F5.1, CEP131, UBE2FP2, PDCL3P5, LRRC45, FXYD4, ASPSCR1, RNASET2, EIF4HP2, CTA-963H5.5, OPLAH, AC005077.8, RP11-544M22.3, RP11-635N19.2,
FSCN2, SPDEF, RPS26P45, TTLL12, NFE2L3P1, RP11-356I18.1, HAGHL, MIPEPP1, MLPH, RPL7L1P3, RP11-84A14.6, INO80B, RP11-86K22.1, ASLP1, TRAF5, KRT8P39, DTX2, IDUA, ANKRD20A5P, TBC1D3K, AC090286.2, RP11-49I11.2, RP11-627K11.3, AKR7L, AP000347.4,
LIMK1, ONECUT3, CDK11B, CTA-313A17.2, AC003989.3, ATP6V1G1P4, SLC26A1, KRT18P5, RPUSD1, SERHL2, ADAM15, ADAP1, USP36, NPIPB11, RPL31P58, ZFC3H1, RBBP8NL, SIGIRR, ATP6V0CP1, PNKP, TRIOBP, IL3RA, CCHCR1, KCNN4, TPR,
DCST2, SNRPCP19, ZBTB7A, ZNF517, OPTC, SLC68A2P, DDX11, ANKRD9, NFATC2IP, AC017028.1, ZFPM1, GOLGA8A, ZNF205, RP13-33H18.1, CTD-2026D20.3, ARHGEF2, INO80E, RABL6, SCX, PRSS51, NAPRT, C6orf132, MYO1E, RP11-640B6.1, KLK11,
HMG20B, MTA1, CARD14, ZFP41, CHMP4BP1, RNF207, ANKMY1, PLPP2, AC093826.1, ANKRD26, NOTUM, ANKRD36B, RABEP2, ARID4B, FAM193A, SLC2A4RG, MYO18A, PLEKHN1, NANOGP7, BOD1L1, FOSL1P1, IER5L, RP11-241F15.5, ABO, SLC26A9,
TMC4, RHOT1P1, DGLUCY, CDK11A, SPDYE8, SPDYE2B, PLA2G2A, MORC2, ARHGAP26, ERICH1, PDE4A, SRPK3, RBM41, RTEL1, MYRF, DTX2P1, KRI1, GCC2, AL691477.1, CCDC9, SCRIB, RP5-1041C10.3, RAD50, PRICKLE3, SPDYE19P,
SULT1A3, BRD9, PERM1, CDC37, LRRFIP1P1, CTD-2275D10.2, KMT2B, RP11-359B20.1, AC007000.10, BCAN, GAS2L1, RP11-231C14.4, DVL1, ARHGEF16, SLC29A2, TMC5, FDPSP7, AC009977.1, ANKRD20A1, SPATA20, TRIP10, KLK14, RP11-461G12.2, STAG3L3, DGKQ,
ANKRD11, GALE, NOXA1, FAM111A, S100A16, TMEM44, AXIN1, ABCA7, OR2AO1P, CRACR2B, DHX34, RP11-195B21.3, RDH13, RP11-616K22.1, TMCO4, APOL1, ARRDC2, RP11-995C19.2, CASP8, LAD1, RNPEPL1, LBHD1, PROSER3, POLM, CHD1,
SH2D4A, MROH6, TNRC18, GRB7, ZGPAT, INSL3, RIF1, TRMT1, MLKL, TRIM11, SPDYE10, BOK, YRDCP1, NOM1, UPK3BP1, CLIC3, MYL5, QPCTL, ALDH16A1, TMEM143, AP000347.2, PLD2, CC2D1A, MIS18BP1, BRAT1,
ARHGEF38, ANKRD18A, WIPF2, MFSD12, NUP62, ZNF653, SPDYE11, PGC, UBALD1, TRAF2, KLK7, NCOR2, DOK7, CR848007.2, UNC93B1, FBXO46, TCERG1, HSF1, C22orf46P, CEP250, TBC1D17, CAPN15, CBLC, PRSS48, CASZ1,
REXO1, WASH7P, NFKB2, SAMD10, HFE, FGFRL1, MAVS, MROH1, STAG3L1, AC073657.1, FUT2, OGFR, RP5-996D20.3, ESCO1, ZNF865, RP11-597M17.3, ASL, WASH3P, MNT, CARNS1, SEMA3B, EHMT1, KCNK6, GLI4, SLC26A6,
STAG3L2, EIF5AP3, INF2, DPP9, POLR1G, AC141586.5, TRABD, ZNF692, ASB6, ESRRA, TONSL, ST6GALNAC1, SIPA1, ATG12P2, SPDYE5, ADAM8, GRTP1, CUX1, FBXL18, PRR12, ZBTB7B, ABHD11, ARHGAP8, CLASRP, SPDYE9
